GO term: cell cortex of growing cell tip
Species: Candida dubliniensis CD36
Database: Gene Ontology annotations
Description: Any cell cortex that is part of a growing cell tip.
Identifier: GO:1902716
Synonyms: cell cortex of growing cell end
Parent terms: is a cell cortex of cell tip; part of growing cell tip
Aspect: cellular component
Evidence codes: IEA electronic annotation

Genes annotated directly: located in, IEA (10):
- CAS4 (Cas4p)
- CD36_60210 (ubiquitin-conjugating protein)
- CDC24 (Rho family guanine nucleotide exchange factor)
- CDC42 (Rho family GTPase)
- GLC7 (type 1 serine/threonine-protein phosphatase catalytic subunit)
- GSC1 (1,3-beta-glucan synthase)
- MYO2 (myosin 2)
- RHO1 (Rho family GTPase)
- SEC6 (SNARE-binding exocyst subunit)
- SEC8 (exocyst subunit)
